Organism: Homo sapiens
Source: Harmonizome dataset GeneRIF Biological Term Annotations
Set type: biological term
Association: gene-biological term associations from literature-supported statements describing functions of genes
Measurement: association by literature curation

Genes (27):
- APC (APC regulator of Wnt signaling pathway)
- FGF2 (fibroblast growth factor 2)
- NKX2-1 (NK2 homeobox 1)
- SOX7 (SRY-box transcription factor 7)
- FGF4 (fibroblast growth factor 4)
- ZEB2 (zinc finger E-box binding homeobox 2)
- CD24 (CD24 molecule)
- MIR200A (microRNA 200a)
- MTOR (mechanistic target of rapamycin kinase)
- ITGB5 (integrin subunit beta 5)
- CXCR4 (C-X-C motif chemokine receptor 4)
- MTRR (5-methyltetrahydrofolate-homocysteine methyltransferase reductase)
- AFP (alpha fetoprotein)
- BMP4 (bone morphogenetic protein 4)
- CER1 (cerberus 1, DAN family BMP antagonist)
- ITGAV (integrin subunit alpha V)
- EOMES (eomesodermin)
- KDM6A (lysine demethylase 6A)
- CCNB3 (cyclin B3)
- NANOG (Nanog homeobox)
- SMAD2 (SMAD family member 2)
- NODAL (nodal growth differentiation factor)
- BMP7 (bone morphogenetic protein 7)
- ZNF202 (zinc finger protein 202)
- MTHFR (methylenetetrahydrofolate reductase)
- KDM6B (lysine demethylase 6B)
- SOX17 (SRY-box transcription factor 17)

Set: endoderm
A germ layer lying remote from the surface of the embryo that gives rise to internal tissues such as gut. (BRENDA Tissue and Enzyme Source Ontology, BTO_0000800)
